# ATF4 (activating transcription factor 4)

Organism: Homo sapiens
Source: ChEA3 tissue library, fibroblast
Content: genes co-expressed with the factor in samples of this tissue

Co-expressed genes (300):
SBF1 FKBP8 GTPBP1 GOLGA2P7 MAZ LONP1 BRSK1 IRF2BP1 KDM5C STRN4 RNF40 EEF2 DTX3 MAP3K10 ZNF768 DUSP8 DDX17 KIFC2 AKAP8L KIDINS220 BBC3 CRY2 SMG5 THRA TCF20
PKN1 NRSN1 AEN CALM3 BRD2 FBXL19 EXOC4 ZBTB4 GDI1 DCAF8 TTBK1 KRTAP5-2 SMCR8 FEM1B ZSWIM8 ATXN7L3 SLAIN1 CIRBP KIF5C SCAMP5 DUSP26 WDR82 RNF220 EIF4H TMEM259
APBB1 ZBTB7B ZNF282 TAOK2 BCL2L1 AARS1 PITPNM1 UBR5 SUPT5H FOXK2 SBF2 ZNF609 NEURL4 SLC23A2 FAM168B WRNIP1 SPTAN1 PPP1R9B ADGRB2 SESN2 ZNF777 RABL6 CHD8 MATR3 UBC
FAM171A2 LMTK3 KBTBD11 NAP1L2 CEP85L MLLT6 SENP3 MTOR DCLK1 HERC1 AMBRA1 DDX24 PRRC2B RAD23B FOXK1 ZNF316 PIP4K2B DUSP15 XPR1 AC012078.2 TBKBP1 SUGP2 CDK16 ZFTRAF1 GLYR1
AP3D1 PKD1 NBL1 EVI5L ATXN1L EVL SCAP BRD1 MTMR3 MAPK8IP3 YARS1 APH1A LRP3 EFNA3 ADD1 DLG4 FAM53B RARB DIPK1B DHX30 DOCK3 ROBO1 YTHDC1 PIK3R1 TMEM250
MFN2 HAPLN2 CRKL CSRNP3 IP6K1 ASCL5 GPRIN3 KLHDC3 UBQLN1 SCAF8 REPIN1 SNRNP70 NUMA1 CHD4 USP19 ZBTB22 HDAC5 LMTK2 GTF3C1 SLC3A2 NCAM2 SPTBN1 HIRA YBX1 CLASP2
BAHD1 STK11 GRK2 MYT1L BIRC6 FAM168A ZNF512B EIF4B SFPQ SNAP25 MAPK8IP1 BAG6 PEG10 GRM5 GNAS PODXL2 CEBPG NCOA1 MTA1 ZNF646 ARL8A SNAP91 VPS13D DLX1 NSMF
SF3B1 PUM1 ADGRL1 BLTP1 KDM5B LEMD2 RUSF1 DNAJB2 ZDHHC11B ZZEF1 RP11-958N24.1 ZNF664 AKAP17A GNB1 KRTAP5-1 SLC22A17 RRAGD CDC42BPB SCRT1 ENHO GAK GBF1 CA11 RPS2 ACIN1
KIF1A ALKBH5 BTAF1 PCSK1N RALGAPB DLX2 RABEP1 VARS2 DVL1 CYFIP2 BTBD2 ATP8A1 BRINP1 DYNC1H1 PPP6R2 TRIM9 CNTN1 HR BRSK2 LDB1 MTCL3 SPG11 PRRT4 PPP1R37 WAC
NSD1 PI4KA ARHGAP39 PRRC2A RLF REXO1 RPL4 NRXN2 PBX2 PSD COL25A1 MECP2 MARS1 DGCR2 KCNJ4 SH2B1 PPM1L PKD1P1 PEX5 MLLT1 FOXO4 DICER1 YWHAG FAM193B ZDBF2
HMX1 NR1D1 ZNF703 NBEA ZNF205 PPP1R8 ADGRB3 GTPBP2 PRSS12 DDX23 CMTR1 DDIT4 RIMBP2 CREBZF ATRN TMOD2 PLEKHH3 BMF NFKBIL1 USF2 U2AF2 PTPA XPOT ABHD17A CPSF7
CELF1 ZFYVE9 MEGF8 RC3H2 FAT3 KIAA0513 PIP5K1A ZFTA SMARCC2 SEPTIN3 SCRN1 MIB2 AC009336.19 ASPNAT PPFIA3 PWWP2B PYGO2 RXRB MTA2 EHMT2 HECTD4 RELL2 DENND11 CLCN4 MAFG
